PMC6935105-40170 2019 206 MOESM9 ESM.xlsx-HIF2 Down VENN-1457 Elements Included Exclusively In List 2
Homo sapiens, Enrichr library Rummagene signatures

Study: PMC6935105
Set type: gene sets mined from supplementary tables of open-access papers
Resource: https://rummagene.com/

Labelled down (1376):
ABCD3, ABCE1, ABCF1, ABCF2, ABCF2-H2BK1, ACACA, ACLY, ACOT7, ACSL1, ACSM3, ACTL6A, ACTN1, ADAM15, ADAT3, ADCY3, ADGRL1, ADK, ADNP2, ADRM1, AEBP2, AEN, AFG3L2, AGAP3, AGO2, AHCY,
AHSA1, AHSP, AIF1, AIFM1, AIMP2, AKAP1, AKR1C1, AKR1C2, AKR1C3, AKR1C4, ALB, ALDH1A1, ALDH1A2, ALDH1B1, ALG13, ALG14, ALG3, ALG8, ALKBH2, ALYREF, AMD1, AMMECR1, ANAPC7, ANKRD16, ANP32A,
ANP32CP, ANTKMT, ANXA2, ANXA2P2, AP3M2, AP4E1, AP5M1, APMAP, APOBEC3B, APOBEC3D, APOBEC3F, APOBEC3G, APOBEC3H, APOO, APRT, ARAP3, ARID2, ARL4A, ARMC6, ARPC4, ARPC5L, ARRDC2, ATAD2, ATAD3A, ATAD3B,
ATAD3C, ATAD5, ATG3, ATIC, ATP11C, ATP1B3, ATP23, ATP5MC1, ATP5MC2, ATP5MC3, ATP6V0E2, ATPSCKMT, ATRIP, AUNIP, B4GALT2, B4GALT4, BAG5, BAK1, BAMBI, BANF1, BANP, BARD1, BCCIP, BCLAF1, BCS1L,
BET1L, BID, BIRC5, BLM, BLMH, BLTP2, BNIP1, BOD1, BOD1L2, BOLA2, BOLA2B, BOP1, BRD7, BRI3BP, BRIX1, BRMS1, BRMS1L, BTBD7, BTG3, BUB1B, BUB3, BYSL, BZW2, C1QBP, C2CD2,
CACYBP, CAD, CAMKMT, CARD9, CARS2, CAST, CAV2, CAVIN2, CBS, CBX2, CBX3, CBX5, CBX6, CCDC124, CCDC138, CCDC15, CCDC51, CCDC85B, CCDC86, CCNA2, CCND1, CCND2, CCNE2, CCNH, CCNQ,
CCT2, CCT3, CCT4, CCT5, CCT6A, CCT7, CCZ1, CCZ1B, CD164, CD44, CDC123, CDC20, CDC25A, CDC42BPA, CDC42SE2, CDC45, CDC7, CDCA2, CDCA3, CDCA4, CDCA5, CDCA7, CDCA8, CDK2, CDK5RAP1,
CDKN3, CDR2, CDR2L, CENPA, CENPF, CENPM, CENPN, CENPO, CENPV, CENPW, CEP104, CEP43, CEP55, CEP72, CEP83, CHAF1B, CHAMP1, CHCHD10, CHCHD3, CHCHD4, CHD7, CHEK1, CHERP, CHKA, CHORDC1,
CHPT1, CHST10, CHSY1, CHUK, CINP, CIP2A, CISD1, CKAP5, CKS1B, CKS2, CLCC1, CLEC2D, CLP1, CMC2, CMSS1, COA4, COA7, COCH, COLGALT1, COPRS, COPS7B, COQ2, COQ3, COX20, COX5A,
CSE1L, CSNK2A1, CSNK2A3, CSTF2, CSTF2T, CSTF3, CTAG1A, CTAG1B, CTBP1, CTCF, CTCFL, CTDSPL, CTH, CTPS1, CTSC, CTU1, CTU2, CTXN1, CWC25, CYREN, DAZAP1, DBN1, DCAF13, DCAF17, DCBLD2,
DCK, DCTPP1, DCUN1D5, DDIAS, DDX10, DDX11, DDX11L8, DDX12P, DDX18, DDX19A, DDX21, DDX28, DDX31, DDX39A, DDX49, DDX56, DEF8, DEPDC1B, DHX33, DHX34, DHX37, DHX9, DICER1, DIMT1, DKC1,
DLAT, DLGAP5, DLX1, DNA2, DNAAF2, DNAAF5, DNAH14, DNAJB11, DNAJB12, DNAJC10, DNAJC12, DNAJC2, DNAJC9, DNLZ, DNM1L, DNMT1, DNMT3B, DOHH, DOLK, DOLPP1, DPAGT1, DPH2, DPH3, DPH3P1, DSCC1,
DTL, DTNBP1, DUS1L, DVL1, DVL1P1, DYNC2I2, DYNLL2, DYRK3, E2F2, E2F5, E2F6, E4F1, EARS2, EBAG9, EBNA1BP2, EBP, ECE2, ECHDC1, ECI2, EEF1AKMT1, EEF1B2, EEF1E1, EEF2KMT, EFNA4, EGLN2,
EHD4, EID2, EIF1AX, EIF1AY, EIF2B1, EIF3B, EIF4E, EIF4G1, EIF5A, EIF5AL1, EIF5B, ELAC2, ELOA, ELOC, ELOVL6, EMC6, EMG1, ENDOG, ENOPH1, ENTR1, EPHB4, ERCC6L, ERCC8, ERGIC1, ETF1,
EXO1, EXOSC2, EXOSC3, EXOSC4, EXOSC7, EXOSC9, EZH2, F12, FADS1, FAH, FAIM, FAM177A1, FAM216A, FAM241A, FAM241B, FAM3C, FAM86B1, FAM86B2, FANCB, FANCE, FAR1, FARSA, FASTKD2, FASTKD3, FBL,
FBXL6, FBXO22, FBXO4, FEN1, FH, FKBP2, FKBP4, FKBP5, FLAD1, FLNA, FOSL1, FOXA3, FOXM1, FOXRED2, FRAT2, FTSJ1, FTSJ3, FUOM, FUS, FUT4, FXYD5, FZD1, GADD45GIP1, GALK2, GAMT,
GAR1, GART, GATC, GCDH, GCSH, GEMIN4, GEMIN5, GEMIN6, GET4, GFM1, GFOD2, GGH, GINS2, GINS3, GINS4, GLE1, GLIPR2, GLRX3, GMDS, GMPPB, GNB4, GOLIM4, GON7, GOSR2, GOT1,
GOT2, GPATCH4, GPHN, GPHRA, GPHRB, GPR68, GRB10, GRPEL1, GRPEL2, GRWD1, GSK3B, GSPT1, GTF2E1, GTF2H2, GTF2H2C, GTF2H2C_2, GTF2H3, GTF3A, GTF3C6, GTPBP3, GTPBP4, GTPBP6, GTSE1, GUF1, H1-10,
H2AZ1, H4C1, H4C11, H4C12, H4C13, H4C14, H4C15, H4C16, H4C2, H4C3, H4C4, H4C5, H4C6, H4C8, H4C9, HACD2, HACD3, HADH, HAGHL, HAUS7, HAUS8, HBA1, HBA2, HBE1, HBZ,
HCCS, HDGF, HDGFL3, HDHD5, HEATR1, HEATR3, HEMGN, HEMK2, HES6, HK1, HK2, HMBS, HMGB1, HMGCS1, HMGN5, HNRNPA1, HNRNPA1L2, HNRNPA1L3, HNRNPA2B1, HNRNPA3, HNRNPAB, HNRNPC, HNRNPCL1, HNRNPCL2, HNRNPCL4,
HNRNPD, HNRNPDL, HNRNPH1, HNRNPL, HNRNPM, HNRNPR, HNRNPU, HPRT1, HPS1, HRAS, HSD17B10, HSP90AA1, HSP90AA4P, HSP90AB1, HSP90AB3P, HSPA14, HSPA4L, HSPA8, HSPBP1, HSPD1, HSPE1, HSPH1, HYAL2, HYOU1, IARS1,
ICE1, ICE2, ICMT, ID3, IDE, IDH3A, IDH3B, IFI30, IFITM1, IFITM2, IFITM3, IFRD1, IFRD2, ILF2, ILF3, ILKAP, IMP4, INCENP, INF2, INTS14, IPO11, IPO4, IPO5, IPO7, IRAK1,
ISCA1, ISG20L2, ISYNA1, ITPKA, JADE3, JAG2, JMJD4, KANK2, KATNB1, KCNH2, KCNK4, KCTD5, KCTD6, KHSRP, KIAA0586, KIF14, KIF15, KIF23, KISS1R, KLHL18, KLHL23, KMT5A, KNSTRN, KPNA2, KPTN,
KRR1, KYAT3, L3HYPDH, L3MBTL2, LAMP1, LAP3, LARS2, LAS1L, LBR, LCLAT1, LEF1, LIN28B, LLPH, LMAN2, LMNB1, LMNB2, LMO2, LRFN4, LRP11, LRP8, LRPPRC, LRR1, LRRC14, LRRC20, LRRC58,
LRWD1, LSM10, LSM4, LTV1, LYAR, LYSMD2, MAD2L1, MAEA, MAK16, MAP2K3, MAP3K20, MAP3K7, MAP4K4, MAPK12, MAPK6, MAPKAP1, MAPKAPK3, MAPKAPK5, MARCKSL1, MARK3, MARS2, MATK, MBD2, MCAT, MCM10,
MCM2, MCM3, MCM4, MCM6, MCM7, MCM8, MCTS1, MDK, MED27, MELK, METTL1, METTL13, METTL21A, MFAP3, MGST1, MICOS13, MIEF1, MIIP, MIPEP, MIS18A, MKKS, MLLT11, MMACHC, MPC1, MPDU1,
MPHOSPH10, MPHOSPH6, MPRIP, MRM2, MRPL1, MRPL12, MRPL16, MRPL19, MRPL20, MRPL21, MRPL24, MRPL27, MRPL3, MRPL30, MRPL34, MRPL36, MRPL39, MRPL4, MRPL41, MRPL42, MRPL43, MRPL47, MRPL49, MRPS11, MRPS12,
MRPS16, MRPS17, MRPS2, MRPS23, MRPS26, MRPS7, MRRF, MRTO4, MS4A3, MSANTD4, MSH2, MSH6, MT1X, MT2A, MTFMT, MTFR2, MTHFD1, MTPAP, MTRF1L, MTRR, MUL1, MYADM, MYB, MYO19, N4BP2,
NAA10, NAA15, NAA30, NAA50, NABP2, NAE1, NAF1, NARS2, NASP, NCAPD3, NCBP1, NCBP3, NDC1, NDRG2, NDUFA5, NDUFA9, NDUFAF2, NDUFAF4, NDUFAF5, NDUFAF6, NDUFB2, NDUFS5, NELFB, NETO2, NFATC2IP,
NFKBIB, NFKBIE, NFS1, NGDN, NHP2, NIBAN1, NIBAN2, NIFK, NIP7, NLN, NME1, NME1-NME2, NME2, NME2P1, NOAZFP, NOB1, NOC4L, NOL10, NOL11, NOL6, NOLC1, NOMO1, NOMO2, NOMO3, NOP14,
NOP16, NOP2, NOP56, NOP58, NOPCHAP1, NPM3, NR2C2AP, NR2F6, NRROS, NSUN2, NT5DC2, NT5DC3, NTMT1, NUBP2, NUCKS1, NUDC, NUDT1, NUDT15, NUDT21, NUDT6, NUDT9, NUFIP2, NUP210, NUP35, NUP88,
NUP93, NUP98, NUTF2, NXT1, OBI1, ODC1, OGFOD1, ORC5, ORC6, OTUD6B, OTULIN, PAGR1, PAICS, PAIP1, PAK1IP1, PAK2, PAQR3, PAQR4, PARP2, PARS2, PAXBP1, PAXIP1, PAXX, PBK, PCED1B,
PCGF6, PCLAF, PCNA, PCYT2, PDCD10, PDCD2, PDCD2L, PDCD5, PDCL3, PDE12, PDHA1, PDIA4, PDLIM5, PDRG1, PDSS1, PDZD8, PER3, PFAS, PFDN6, PFN1, PGAM1, PGAM4, PGAM5, PGM2, PGP,
PHACTR2, PHB1, PHF14, PHF20, PHF20L1, PHF5A, PIAS2, PIGK, PIGU, PIGW, PIP4P2, PIR, PKIB, PKMYT1, PKP4, PLAU, PLD6, PLEKHB2, PLK1, PLSCR1, PMM2, PMS2, PNMT, PNO1, PNPO,
POC1A, PODXL2, POLA1, POLA2, POLD1, POLE2, POLE3, POLE4, POLR1C, POLR1E, POLR1F, POLR2D, POLR2F, POLR2J, POLR2J2, POLR2J3, POLR3D, POLR3H, POLR3K, POMGNT2, PON2, POP4, POP5, POP7, PPA1,
PPAN, PPAN-P2RY11, PPAT, PPFIA1, PPIL1, PPP1R14B, PPP1R15B, PPP2CA, PPP2R1B, PPP2R5D, PPRC1, PRADC1, PRDM10, PRDX4, PREB, PRELID1, PRELID3A, PRG2, PRIM1, PRIM2, PRKDC, PRKX, PRKY, PRMT1, PRMT5,
PRMT7, PRPF19, PRPF38A, PRPF4, PRPS1, PRPS2, PRR3, PSAT1, PSMA2, PSMA3, PSMC5, PSMD1, PSMD14, PSME3, PSME3IP1, PSMG1, PSMG3, PSTK, PTBP1, PTCD2, PTGES2, PTMA, PTP4A1, PTP4A3, PTPN11,
PTPN7, PTPRF, PTRH1, PTRH2, PTS, PUF60, PUM3, PUS1, PUS3, PUSL1, PWP1, PYCR1, PYGB, QDPR, QTRT2, R3HDM1, RAB11FIP2, RAB23, RAB31, RAB3IL1, RAB5C, RABEPK, RAD1, RAD23B, RAD54L,
RAE1, RANBP1, RANBP3, RANGAP1, RAP1B, RAP1BL, RAP1GDS1, RBBP5, RBBP8, RBM12, RBM14, RBM14-RBM4, RBM28, RBM3, RBPMS2, RCC1L, RCC2, RCL1, RCN2, RDH10, RDH11, RDH13, RECQL4, REXO2, REXO4,
RFC2, RFC3, RFC4, RFWD3, RGCC, RHBDD3, RIF1, RIOK1, RIOK2, RIOX1, RMI1, RNASEH1, RNF8, RNPS1, RPE, RPEL1, RPF1, RPF2, RPIA, RPL13, RPL29, RPL34, RPL36, RPL36A, RPL39L,
RPL6, RPL8, RPP40, RPS15, RPS19BP1, RPS21, RPS24, RPS7, RPUSD1, RPUSD2, RRAS2, RRM2, RRP12, RRP15, RRP1B, RRP36, RRP7A, RRP7BP, RRP9, RRS1, RSRC1, RSU1, RTCB, RTN4IP1, RUMY1,
RUMY2, RUMY3, RUMY4, RUVBL1, RUVBL2, RWDD1, RXYLT1, RYK, S100PBP, SAAL1, SAC3D1, SACK1D, SACS, SAE1, SAPCD2, SASS6, SCML2, SCO1, SDHAF3, SDR39U1, SEC22C, SEC23IP, SEH1L, SELENOI, SEPHS1,
SERBP1, SETD4, SETMAR, SFXN1, SFXN4, SGO1, SGTA, SH2B3, SH3GL3, SHLD2, SHMT1, SHQ1, SIGMAR1, SIVA1, SKA1, SKA3, SKIC8, SKP2, SLBP, SLC18B1, SLC19A1, SLC1A5, SLC20A2, SLC25A10, SLC25A12,
SLC25A15, SLC25A17, SLC25A19, SLC25A22, SLC25A39, SLC27A5, SLC29A2, SLC30A1, SLC31A1, SLC35B4, SLC35C1, SLC35F2, SLC38A1, SLC38A10, SLC38A5, SLC39A14, SLC39A3, SLC39A8, SLC52A1, SLC52A2, SLC5A6, SLC71A2, SLC7A1, SLC7A6, SLF1,
SLIRP, SLX9, SMC2, SMC4, SMC6, SMCO4, SMG5, SMG9, SMIM11, SMIM7, SMN1, SMN2, SMS, SNAPC5, SNRNP25, SNRNP40, SNRPA, SNRPB, SNRPD1, SNRPE, SNRPF, SNRPG, SNRPGP15, SNU13, SNX5,
SNX8, SOD2, SOX18, SPC24, SPC25, SPDL1, SPOUT1, SPR, SPRTN, SPTA1, SPTSSA, SRFBP1, SRI, SRM, SRPK1, SRPRB, SRSF1, SRSF10, SRSF2, SRSF7, SRXN1, SSBP4, SSNA1, SSRP1, ST6GAL1,
ST6GALNAC4, ST7, STARD7, STC2, STIP1, STK26, STMN1, STRAP, SUB1, SUCLA2, SUCLG1, SUGP2, SUGT1, SUPT16H, SUPV3L1, SURF6, TACC3, TACO1, TAF15, TAF1A, TAF5L, TAGLN2, TATDN2, TBCCD1, TBL1XR1,
TCERG1, TCHP, TCP1, TEAD4, TEDC2, TELO2, TET1, TEX261, TFB1M, TFDP1, TFDP3, THOC3, THOP1, THUMPD3, TIGD5, TIMCC, TIMELESS, TIMM10, TIMM21, TIMM23, TIMM23B, TIMM44, TIMM8A, TIMM8B, TIPIN,
TLNRD1, TMEM106C, TMEM109, TMEM11, TMEM138, TMEM165, TMEM168, TMEM177, TMEM184B, TMEM185B, TMEM192, TMEM237, TMEM33, TMEM38B, TMEM70, TMEM79, TMEM97, TMPO, TMTC3, TMX2, TNFRSF1B, TNFRSF8, TNPO1, TNPO2, TOB1,
TOMM34, TOMM40, TOMM40L, TOMM5, TOR3A, TP53RK, TPD52L1, TPM4, TPRKB, TPX2, TRA2A, TRA2B, TRAF4, TRAP1, TRIAP1, TRIM27, TRIM65, TRIP13, TRMT1, TRMT10C, TRMT11, TRMT6, TRMT61A, TRNT1, TRUB2,
TSC22D1, TSEN15, TSEN2, TSEN54, TSFM, TSLIG3A, TSPAN17, TTC27, TTC4, TTC5, TUBA1A, TUBA3C, TUBA3D, TUBB, TUBG1, TUBGCP5, TUFM, TULP4, TUSC2, TYMS, TYW3, U2AF1, UBA52, UBALD1, UBAP2,
UBE2G1, UBE2G2, UBE2J2, UBE2M, UBE2T, UBE3D, UBIAD1, UBL5, UBR7, UCHL3, UCK2, UCP2, UHRF1, UNG, UQCC2, UQCC4, UQCR10, UQCR11, UQCRFS1, UQCRFS1P1, UQCRQ, URB2, USB1, USE1, USP10,
USP22, USP39, USP5, UTP11, UTP14A, UTP14C, UTP15, UTP18, UTP4, UXT, VARS1, VGF, VHL, VKORC1L1, VPS37B, WARS1, WASHC4, WDHD1, WDR12, WDR18, WDR33, WDR36, WDR4, WDR43, WDR46,
WDR5, WDR7, WDR74, WDR77, XPO4, XPO5, XPO6, XRCC3, XRCC5, YARS1, YARS2, YBX1, YRDC, YWHAB, YWHAE, YWHAH, ZBTB2, ZBTB21, ZBTB45, ZC3H18, ZDHHC14, ZDHHC2, ZFP36L2, ZFPM1, ZMPSTE24,
ZMYND19, ZNF142, ZNF239, ZNF296, ZNF3, ZNF35, ZNF385A, ZNF512B, ZNF593, ZNF598, ZNF664, ZNF668, ZNF706, ZNF787, ZNG1A, ZNG1B, ZNG1C, ZNG1E, ZNG1F, ZSCAN5A, ZSCAN5B, ZSCAN5C, ZSCAN5DP, ZW10, ZWILCH,
ZWINT
